GO term: positive regulation of interleukin-1 production
Species: Mus musculus
Database: Gene Ontology annotations
Description: Any process that activates or increases the frequency, rate, or extent of interleukin-1 production.
Identifier: GO:0032732
Synonyms: positive regulation of IL-1 production; up regulation of interleukin-1 production; up-regulation of interleukin-1 production; upregulation of interleukin-1 production
Parent terms: is a positive regulation of cytokine production; is a regulation of interleukin-1 production
Regulates: positively regulates interleukin-1 production
Child terms with annotated genes: positive regulation of interleukin-1 alpha production (9); positive regulation of interleukin-1 beta production (61)
Aspect: biological process
Evidence codes: IDA direct assay; IEA electronic annotation; IMP mutant phenotype; ISO sequence orthology; ISS sequence or structural similarity; NAS non-traceable author statement

Genes annotated directly (8):
- Gsdmd (gasdermin D): involved in, ISO
- Havcr2 (hepatitis A virus cellular receptor 2): involved in, IMP (occurs in lung; occurs in spleen; occurs in macrophage; happens during positive regulation of defense response to bacterium; has input Casp1) PMID:20937702
- Hdac2 (histone deacetylase 2): involved in, ISO
- Hmgb1 (high mobility group box 1): involved in, IEA; ISO
- Ighd (immunoglobulin heavy constant delta): involved in, ISO
- Lgals9 (lectin, galactose binding, soluble 9): involved in, IMP (occurs in lung; occurs in spleen; occurs in macrophage; happens during positive regulation of defense response to bacterium; has input Casp1) PMID:20937702
- Tlr4 (toll-like receptor 4): involved in, NAS PMID:11490012; IDA PMID:15356140
- Tmed10 (transmembrane p24 trafficking protein 10): involved in, IMP PMID:32272059; ISS; IEA; ISO

Genes annotated directly: involved in, IEA (4):
- Hdac1 (histone deacetylase 1)
- Panx1 (pannexin 1)
- Panx2 (pannexin 2)
- Panx3 (pannexin 3)

Further genes annotated to more specific terms (62):
- Ager (advanced glycosylation end product-specific receptor)
- Aim2 (absent in melanoma 2)
- App (amyloid beta precursor protein)
- Calca (calcitonin/calcitonin-related polypeptide, alpha)
- Camp (cathelicidin antimicrobial peptide)
- Casp1 (caspase 1)
- Casp4 (caspase 4, apoptosis-related cysteine peptidase)
- Casp8 (caspase 8)
- Ccl19 (C-C motif chemokine ligand 19)
- Ccl20 (C-C motif chemokine ligand 20)
- Ccl3 (C-C motif chemokine ligand 3)
- Ccn1 (cellular communication network factor 1)
- Ccr5 (C-C motif chemokine receptor 5)
- Ccr7 (C-C motif chemokine receptor 7)
- Cd36 (CD36 molecule)
- Clec7a (C-type lectin domain family 7, member a)
- Egr1 (early growth response 1)
- F2rl1 (F2R like trypsin receptor 1)
- Fzd5 (frizzled class receptor 5)
- Gbp5 (guanylate binding protein 5)
- Gsdma3 (gasdermin A3)
- Hk1 (hexokinase 1)
- Hspb1 (heat shock protein family B (small) member 1)
- Ifi207 (interferon activated gene 207)
- Ifnar1 (interferon (alpha and beta) receptor 1)
- Ifng (interferon gamma)
- Il16 (interleukin 16)
- Il17a (interleukin 17A)
- Il6 (interleukin 6)
- Inava (innate immunity activator)
- Isl1 (ISL1 transcription factor, LIM/homeodomain)
- Jak2 (Janus kinase 2)
- Lilra5 (leukocyte immunoglobulin-like receptor, subfamily A (with TM domain), member 5)
- Lpl (lipoprotein lipase)
- Malt1 (MALT1 paracaspase)
- Mefv (Mediterranean fever)
- Myd88 (myeloid differentiation primary response gene 88)
- Naip5 (NLR family, apoptosis inhibitory protein 5)
- Nek7 (NIMA (never in mitosis gene a)-related expressed kinase 7)
- Nlrc4 (NLR family, CARD domain containing 4)
- Nlrp10 (NLR family, pyrin domain containing 10)
- Nlrp1a (NLR family, pyrin domain containing 1A)
- Nlrp1b (NLR family, pyrin domain containing 1B)
- Nlrp3 (NLR family, pyrin domain containing 3)
- Nlrp6 (NLR family, pyrin domain containing 6)
- Nod1 (nucleotide-binding oligomerization domain containing 1)
- Nod2 (nucleotide-binding oligomerization domain containing 2)
- P2rx7 (purinergic receptor P2X, ligand-gated ion channel, 7)
- Pycard (PYD and CARD domain containing)
- Rela (Rela proto-oncogene, NFKB subunit)
- Ripk2 (receptor (TNFRSF)-interacting serine-threonine kinase 2)
- S100a13 (S100 calcium binding protein A13)
- Smad3 (SMAD family member 3)
- Stat3 (signal transducer and activator of transcription 3)
- Stmp1 (short transmembrane mitochondrial protein 1)
- Tlr2 (toll-like receptor 2)
- Tlr6 (toll-like receptor 6)
- Tlr8 (toll-like receptor 8)
- Tnf (tumor necrosis factor)
- Tyrobp (TYRO protein tyrosine kinase binding protein)
- Usp50 (ubiquitin specific peptidase 50)
- Wnt5a (WNT family member 5A)
